Gene set: methionine adenosyltransferase complex
Species: Homo sapiens
Database: Harmonizome dataset GO Cellular Component Annotations 2015
Description: A multimeric enzyme complex composed of variable numbers of catalytic alpha subunits, and noncatalytic beta subunits. The beta subunits are believed to have a regulatory function. The enzyme complex catalyzes the synthesis of S-adenosylmethionine (AdoMet), which is the major methyl group donor, participating in the methylation of proteins, DNA, RNA, phospholipids, and other small molecules. (Gene Ontology, GO_0048269)
Link: http://amigo.geneontology.org/amigo/term/GO:0048269
Set type: cellular component

Genes (2):
- MAT2B (methionine adenosyltransferase 2 non-catalytic beta subunit)
- MAT2A (methionine adenosyltransferase 2A)
